Phenotype: absent uterine NK cells
Species: Mus musculus
Database: Mouse Genome Informatics, Mammalian Phenotype annotations of single-gene genotypes
Description: absence of a natural killer cell subset that is found in the decidua of the uterus, is CD56-high, Galectin-1-positive and CD16-negative, and is the most abundant immune cell type in the decidual during the first trimester of pregnancy
Identifier: MP:0008047
Synonyms: absent decidual natural killer cells; absent decidual NK cells; absent dNK cells; absent GMG cells; absent granulated metrial gland cells; absent uNK cells
Parent terms: is a decreased uterine NK cell number

Genes whose perturbation gives this phenotype (3):
- Cbs (cystathionine beta-synthase): Cbs<tm1Unc>/Cbs<tm1Unc> PMID:22617046
- Il15 (interleukin 15): Il15<tm1Imx>/Il15<tm1Imx> PMID:12816981
- Il2rg (interleukin 2 receptor, gamma chain): Il2rg<tm1Sug>/Il2rg<tm1Sug> PMID:12069389
